Organism: Mus musculus
Source: miEAA, GO Annotations indirect mature

microRNAs (11):
- mmu-miR-466i-3p
- mmu-miR-7b-5p
- mmu-miR-466o-3p
- mmu-miR-329-3p
- mmu-miR-362-3p
- mmu-miR-706
- mmu-miR-340-5p
- mmu-miR-466m-3p
- mmu-miR-466f-3p
- mmu-miR-539-5p
- mmu-miR-181a-5p

microRNA set: iduronate-2-sulfatase activity (GO:0004423)
